# regulation of podosome assembly

Organism: Homo sapiens
Source: Harmonizome dataset GO Biological Process Annotations 2025
Set type: biological process
Association: gene-biological process associations from curated gene annotations
Measurement: association by literature curation

Any process that modulates the frequency, rate or extent of podosome assembly. (Gene Ontology, GO_0071801)

Genes (9):
CSF2 FSCN1 GSN HCK IL5 KIF9 NCAPG TNF TOX4

Link: http://amigo.geneontology.org/amigo/term/GO:0071801
